Transcription factor: ZFP41 (ZFP41 zinc finger protein)
Species: Homo sapiens
Database: ChEA3 tissue library, innate immunity
Content: genes co-expressed with the factor in samples of this tissue

Co-expressed genes (300):
RP11-460N20.3, GHRHR, CIR1P3, RP11-320J16.1, LRRC34P2, OR52V1P, SEPTIN7P4, UGT2B10, SLC2A7, OR4D1, IGLV1-62, DUX4L47, TJP3, CTA-292E10.7, RPL30P13, DUX4L32, OR8G1, OR2T34, RP11-402G3.6, AC005189.6, KRT43P, RP11-807C20.2, RBPJP5, RP11-162A12.3, RBPJP7,
HMGB3P1, ZNF77, LSP1P1, PRPH2, RP11-529F4.1, SPDYE19P, RP1-228H13.2, NIFKP1, KRTAP3-1, AC069154.4, SLC5A4, TSHR, RPL21P103, NUPR2, BANF1P2, IL1RAPL2, RP1-102G20.4, ETF1P1, RP3-418A9.3, HCRTR2, AC138645.2, ITPKA, CNN2P9, AC007283.4, RPL23AP51,
RBM46, RP11-263K19.8, RPL5P15, RP13-210D15.8, KCNH7, C1QTNF7, CATSPERQ, OR4A49P, RPSAP37, UGT2B11, RP11-94D20.1, OTOG, RPL23AP71, AC074141.1, HNRNPCP8, ATP6V1E2, RPL23AP52, PTMAP3, FAR2P4, GAPDHP64, TMCO2, GOLGA6C, NAT9, SERPINB11, RCC2P4,
RP11-460N20.4, EEF1GP4, FERP1, AL355480.3, AC118758.1, NUDT13, AC006026.1, MUSTN1, RPS2P1, HFM1, HNRNPMP1, AC133644.3, ZNF143, RP11-378J18.10, ALOXE3, CRAT, GRK1, LRRC41, RP11-240B13.2, RP11-949J7.8, GCNT7, CACNA2D3, DYDC2, BTBD10P1, RP11-393I2.2,
SFTA3, GS1-124K5.10, NDE1P2, RP11-76H14.2, ZNF93, RP11-467J12.4, HSPA8P15, INTS4, ASGR2, CTA-963H5.5, SLC25A6P2, SLC44A4, FAM156A, RP11-701I24.1, CTD-2022H16.3, FTOP1, C17orf100, ZNF577, AC079325.6, RP11-475E11.2, RP11-191A15.1, VN1R81P, SCGB2B2, ZNF155, THAP9,
CCDC157, RPL7AP11, ZSCAN20, ZNF799, ZNF346, KRT18P59, POLRMTP1, RP11-274B21.13, PLEKHA3P1, GOT2P3, MRI1, RNF212, RP11-256K7.1, MYL10, HSD17B8, BRDT, OVCH2, GAPDHP39, EFTUD2, AC010412.1, AC022405.1, RP11-490K7.4, MCM9, ARFIP2, TACO1,
HSPE1P10, SYNPR, SPNS3, CCDC144CP, ZNF649, RP11-368M16.3, SPICE1, YWHAQP6, ENDOV, GJD4, RP4-777O23.3, RP11-335G20.7, RP11-927P21.7, RPL5P22, RPL5P6, AC007238.1, LLFOS-48D6.2, UBE2FP1, AKR1B10, CTB-1048E9.7, RP11-5N19.3, RP1-168P16.3, GIPR, HYAL4, RARRES2P1,
RP11-288K12.1, RPL29P7, AC066615.1, MYNN, P2RY2, GATB, PHC1P1, ATP5PBP1, XRCC1, RP11-460G11.2, ANXA9, WFDC8, INCA1, POTEG, RP11-497J7.2, CYCSP1, CYCSP48, RP13-483F6.2, OR10G3, AC092638.2, CTD-2301A4.1, RP11-758G22.1, AC092106.2, RP11-133L14.2, RP11-51L5.3,
MRPS9, ATP6V1G1P6, RP1-19N1.1, RP11-104C4.6, RP11-307O1.1, METTL24, RP1-138B7.4, TEDDM1, CYCSP38, ADIPOR1P2, AC087650.1, RP5-1061H20.3, CYCSP27, RP11-493E3.1, CH17-39B16.2, MTND4LP5, SEPTIN12, TXNL1P1, RP1-128O3.5, RP11-509P12.1, FCF1P5, RP11-118D22.3, RPS4XP15, PGPEP1L, MTND5P14,
PKMP3, ARF4P4, RP11-613G13.1, GPR142, NPM1P41, AC096775.2, RP11-404K5.1, RP11-804H8.5, PPP1R42, AC016734.2, AC093698.1, GNRH1, RP11-697E2.9, SPAG11B, RP11-696L21.2, RP11-7D5.2, RP11-234N17.1, RP11-422P24.9, RPL34P1, CD300LG, S100Z, RPS2P52, RPL30P7, RPL22P11, PGAM1P12,
RP1-152L7.9, PON3, RAP1BP3, RP5-890O15.3, RP11-472I20.5, COX6B1P1, RP3-406A7.3, AC114776.1, AC012066.1, RNF123, TRAF3IP3, RPL31P7, LDHBP1, PIGH, RPL7P51, CYP4A11, RPL7AP10, DAZAP2P1, ANKRD65, FES, ZNF41, RPSAP69, RPL29P12, AL358852.1, ALOX15P2,
CFAP157, RP11-366L18.1, OR2T3, GHRL, MTND5P2, RP1-95L4.3, POGLUT2, RP11-264F23.1, GJB7, CLPS, RP11-203I2.2, CX3CR1, RP11-730A19.5, ADAMTS7P1, RP11-958N24.1, RP11-291L19.1, DRC2, PPIAP25, CYLC2, CELA2A, CLDN9, RPL35P4, COG5, UGT2B15, Z98941.1
